Set: Bacteriuria
Species: Homo sapiens
Database: Harmonizome dataset DISEASES Text-mining Gene-Disease Association Evidence Scores 2025
Description: A urinary system disease which consists of the presence of bacteria in urine. (Human Disease Ontology, DOID_1412)
Set type: disease
Association: gene-disease associations from automated text-mining of biomedical literature
Measurement: association by text-mining

Genes (146):
CRP, ALB, TLR4, LCN2, IL6, UPK1A, CXCL8, UPK3A, CXCR1, TLR5, RNASE7, PAPOLG, UMOD, KLK3, CD248, TNF, UBAC1, LTF, IL1B, INS, SLC5A2, TLR2, CAMP, IL10, GPT,
IRF3, CXCL1, IL1A, CD4, CST3, DEFB1, SUFU, IREB2, ACE, TLR1, AZU1, MYD88, DEFB4A, CCL2, REN, TSLIG2, AVP, TIRAP, SIGIRR, IFNG, HAVCR1, MPO, AMBP, NPHS1, IL17A,
GUCY2D, CMBL, FN1, PCDH8, MDH2, VIM, ATPSCKMT, LAMP1, CSF3, MCOLN3, DEFA5, IL5, STRADB, UPK1B, IRF7, OGA, OXA1L, F3, CES5A, ATG16L1, ATP12A, IL2, ATP4A, UGGT1, OXT,
CD8A, GPT2, NR3C2, IL4, TICAM2, P2RX3, RAB27B, CCL3, F2, ACCS, PTX3, ADRB3, NGF, CXCL10, RHD, ERV3-1, ERVFRD-1, IFNB1, PTGS2, B2M, ACO1, MB, UPK2, C3, ERVW-1,
GBGT1, TRPV1, PTH, CCL5, CXCR2, ELAVL3, LY96, TGFB1, IL18, TUBGCP2, CRIP3, CEACAM3, PRTN3, EPHA3, CD55, RTN4IP1, SLPI, IL13, MOSPD2, HP, HOGA1, CDK2AP1, CEACAM21, CASP1, HEPH,
FOS, POMC, JUN, CXCL2, DEFB4B, CXCL5, CCL4, TLR9, CSF2, KRT20, CKB, LINS1, NOD2, CKMT2, CKMT1B, TMEM11, ICAM1, CKM, DEFB103A, PTPRC, DPP4
